Set: Decreased Circulating Free Fatty Acids Level (MP:0002702)
Species: Mus musculus
Database: Enrichr library KOMP2 Mouse Phenotypes 2022
Set type: genes associated with a phenotype
Resource: https://www.mousephenotype.org/

Genes (34):
Arhgef4, Bloc1s2, Cc2d1b, Ceacam16, Cenpo, Chn1, Cyb5d1, Dbn1, Diaph3, Dop1b, Dpy19l3, Entpd1, Hmx3, Hspb3, Irf8, Kif26b, Krt7, Mier1, Mindy1, Mmp8, Mtarc2, Osm, Palb2, Plcg2, Prep,
Resp18, Rhd, Rint1, Rnf169, Rpa1, Ska2, Rfc1, Snf8, Tpgs2
